Adenylate cyclase inhibitory pathway
Homo sapiens, Harmonizome dataset Reactome Pathways 2024

Link: https://reactome.org/PathwayBrowser/#/R-HSA-170670
Set type: pathway
Association: protein-pathway associations from curated pathways
Measurement: association by literature curation

Genes (14):
ADCY5 ADCY9 GNAI1 ADCY2 ADCY6 ADCY3 ADCY7 GNAI3 GNAL ADCY4 GNAT3 ADCY8 GNAI2 ADCY1
